Pathway: Trandolapril Action Pathway
Species: Rattus norvegicus
Database: SMPDB, Enrichment Map gene sets
Identifier: SMP0000157
Note: members projected from human orthologs

Genes (3):
Ace Agt Ren
